CXXC1 (CXXC finger protein 1)
Homo sapiens, ChEA3 tissue library, lung

Content: genes co-expressed with the factor in samples of this tissue

Co-expressed genes (300):
RHOT2, ZBTB48, YJU2B, SAFB, MBD1, MIIP, GPATCH3, TMEM259, CDK9, UCKL1, LRCH4, TOP3B, PAXX, TYK2, SNRNP70, SELENOO, USP21, NDOR1, TRMT2A, ZGPAT, ULK3, SRRT, CPNE1, PANK4, PNKP,
AC093838.4, FZR1, DCAF15, DOHH, CDK11A, MED15, E4F1, ZFYVE27, PRPF38B, ZBTB17, POLG, SSBP4, TAFAZZIN, CLASRP, ATG4B, ATP13A1, RNF126, HNRNPM, KAT5, KRI1, FBXL6, ZNF775, SGTA, KLHDC3, INTS11,
CCDC61, PCIF1, NUDC, NOC4L, INTS15, STK11IP, DHPS, AUP1, EWSR1, H1-10, FASTK, PRR14, AKAP8L, SIRT7, CHKB, SRSF2, CDK11B, SF3A2, DMAP1, ADCK5, SLC7A5P1, NPRL2, TOE1, DAXX, CHTF18,
DHX16, ZNF653, REEP4, KCTD13, ELL, CCDC22, DUS3L, RING1, TRAPPC14, NCAPH2, RP5-862P8.3, SAFB2, SPSB3, HGS, PRKRIP1, CSNK1G2, RNF31, ARHGAP4, PITHD1, XXBAC-BPG246D15.9, RASSF1, APBB3, TRABD, SRSF5, ARHGEF1,
OGFR, KATNA1, MED16, CEP131, ZNF692, JMJD7, PRCC, PPP1CA, HNRNPA2B1, ISYNA1, TJAP1, SRRM1, ITFG2, GTF2H4, POLR2A, INO80E, EZH2, XAB2, MPND, PPIL2, AIP, TRIM26, ARHGAP33, BRAT1, RNF123,
TUT1, KIF22, ACTL10, RPS6KB2, CLK2, SRSF10, RHEBL1, HOXD11, ARHGAP45, GDI1, SRSF7, PXN, PDRG1, BRME1, DGKZ, GARIN5A, TMEM175, RTEL1, ZNF335, GGA3, EIF2B5, CORO7, PRPF6, PPOX, ARFGAP2,
PPP2R5D, NOP2, SART1, TRPC4AP, FGD3, RALY, DLX2, CRTC2, GRK6, SLC29A1, RRP9, ATXN7L2, DDX5, DUS1L, DDX39A, LZTR1, SF1, RPA2, TAF15, HOXD9, BCL7B, TAF1C, SLC75A1, ACAD9, HDAC10,
FAAP100, CNNM3, SAP30BP, TP53I13, TMUB1, ASCC2, DNAJC11, RPS6KA1, KLHL17, HENMT1, TROAP, BUD13, DCXR, PTBP1, HNRNPAB, DDX12P, RP11-475E11.9, CIAO1, RAVER1, SPATA2L, RHBDD3, ZNF384, KMT5C, CDK5RAP3, SULT4A1,
SYN1, SMPD4, ABHD17A, USP36, HEY2, PTOV1, FBF1, RIPPLY2, RP11-22B23.1, FLOT2, RNF220, SRSF9, RBM14, TBCD, CHERP, RALGDS, ACADVL, DPP7, SNAPC2, ZNF767P, CPSF4, IGHMBP2, ANGPTL6, EML3, FANCA,
FPGS, PITPNB, POLRMT, GTPBP1, HEXD, BOLA2P1, MIB2, VAX2, GALT, DUSP8P5, AURKB, ST13P21, GRK2, TCF25, ZC3H3, PPP6R2, AKAP8, TBC1D10A, HCG4P5, KCNC3, TMCO6, FANCG, GPS1, ATP13A2, TEDC1,
MAD1L1, SF3A1, PTK2B, GBA2, BORCS8-MEF2B, MAP3K14, SNRNP40, DPH7, PSD, GNL1, RPIA, DENND1C, PPAN, WDR6, AC006538.4, PWP2, NAA80, WDR4, REXO1, PHF1, AAAS, CFAP410, VCPKMT, DDX49, PICK1,
DEF6, DGAT1, C2orf42, EXOSC10, KIFC2, TLE5, CYTH1, GAPDH, CNOT8, LIG1, PPAN-P2RY11, RNF166, CEP85, RAD54L, PIDD1, CTDP1, GDF9, NXF1, TMEM222, INO80B, KISS1R, PPP1R35, SUN2, UBL7, SMARCB1
